Gene list: decreased urine urea nitrogen level
Species: Mus musculus (genes given as human orthologs)
Database: Harmonizome dataset MPO Gene-Phenotype Associations
Description: abnormally low amounts of nitrogen in the form of urea in the urine (Mammalian Phenotype Ontology, MP_0011467)
Link: http://www.informatics.jax.org/searches/Phat.cgi?id=MP:0011467
Set type: phenotype
Association: gene-phenotype associations from phenotyping studies of knockout mice
Measurement: association by various assays depending on phenotype

Genes (7):
- ADCY6 (adenylate cyclase 6)
- AKR1B1 (aldo-keto reductase family 1 member B)
- CLTRN (collectrin, amino acid transport regulator)
- JAK1 (Janus kinase 1)
- SCTR (secretin receptor)
- SLC14A1 (solute carrier family 14 member 1 (Kidd blood group))
- SLC25A23 (solute carrier family 25 member 23)
